Ribosomal protein S5 domain 2-type fold
Homo sapiens, Harmonizome dataset InterPro Predicted Protein Domain Annotations

Link: https://www.ebi.ac.uk/interpro/entry/IPR020568
Set type: protein domain
Association: protein-protein domain associations by sequence similarity to domain signatures
Measurement: association by computational motif search

Genes (34):
TOP2B, PMS1, MRPS5, TRAP1, TOP2A, LONP2, GALK2, HSP90B1, EXOSC7, MLH3, PMS2, MRPS9, EEF2, MVK, HSP90AB1, EFL1, IMPACT, HSP90AA1, EFTUD2, GFM1, MVD, EXOSC9, FCSK, EXOSC6, GFM2,
MLH1, RPS16, GALK1, PNPT1, EXOSC5, EXOSC4, LONP1, RPS2, EXOSC8
